Mitochondrial complex iii - testis-specific variant (MCIII-T)
Drosophila melanogaster, FlyBase gene groups

Identifier: FBgg0001843
Parent terms: subgroup of Mitochondrial oxphos complex variants (OXPHOS-V)

Members (10):
Cyt-c1L, mt:Cyt-b, ox, RFeSP, UQCR-11L, UQCR-14L, UQCR-6.4L, UQCR-C1, UQCR-C2, UQCR-Q
